Organism: Escherichia coli K-12 MG1655
Source: iModulonDB, dataset precise278
Method: independent component analysis of an RNA expression compendium
Expression variance explained: 0.33%

Member genes:
- cra (b0080): DNA-binding transcriptional dual regulator Cra [Transcription]
- yagE (b0268): CP4-6 prophage; putative 2-keto-3-deoxygluconate aldolase [Amino acid transport and metabolism]
- yagF (b0269): CP4-6 prophage; D-xylonate dehydratase [Amino acid transport and metabolism]
- ykgE (b0306): putative lactate utilization oxidoreductase YkgE [Energy production and conversion]
- nmpC_1 (b0553_1)
- cstA (b0598): carbon starvation protein A [Signal transduction mechanisms]
- rihA (b0651): pyrimidine-specific ribonucleoside hydrolase RihA [Nucleotide transport and metabolism]
- sdhC (b0721): succinate:quinone oxidoreductase, membrane protein SdhC [Energy production and conversion]
- sucD (b0729): succinyl-CoA synthetase subunit alpha [Energy production and conversion]
- ybhQ (b0791): putative inner membrane protein [Function unknown]
- bssR (b0836): regulator of biofilm formation [Function unknown]
- ycaM (b0899): putative transporter YcaM [Inorganic ion transport and metabolism]
- rutE (b1008): putative malonic semialdehyde reductase [Energy production and conversion]
- phoH (b1020): ATP-binding protein PhoH [Signal transduction mechanisms]
- aldA (b1415): aldehyde dehydrogenase A [Energy production and conversion]
- ydcJ (b1423): DUF1338 domain-containing protein YdcJ [Function unknown]
- ydcS (b1440): putative ABC transporter periplasmic binding protein/polyhydroxybutyrate synthase [Inorganic ion transport and metabolism]
- ydcT (b1441): putative ABC transporter ATP-binding protein YdcT [Inorganic ion transport and metabolism]
- ydcU (b1442): putative ABC transporter membrane subunit YdcU [Inorganic ion transport and metabolism]
- uidA (b1617): beta-glucuronidase [Carbohydrate transport and metabolism]
- ydjL (b1776): putative zinc-binding dehydrogenase YdjL [Energy production and conversion]
- yebK (b1853): DNA-binding transcriptional repressor YebK [Transcription]
- uspC (b1895): universal stress protein C [Signal transduction mechanisms]
- mtfA (b1976): Mlc titration factor [Function unknown]
- galS (b2151): DNA-binding transcriptional dual regulator GalS [Transcription]
- psuK (b2166): putative pseudouridine kinase [Carbohydrate transport and metabolism]
- mepS (b2175): peptidoglycan DD-endopeptidase/peptidoglycan LD-carboxypeptidase [Cell wall/membrane/envelope biogenesis]
- yfbM (b2272): DUF1877 domain-containing protein YfbM [Function unknown]
- csiE (b2535): stationary phase inducible protein CsiE [Transcription]
- yqeF (b2844): putative acyltransferase [Lipid transport and metabolism]
- ygeV (b2869): putative sigma(54)-dependent transcriptional regulator YgeV [Transcription]
- ansB (b2957): L-asparaginase 2 [Amino acid transport and metabolism]
- ygiS (b3020): putative deoxycholate binding periplasmic protein [Amino acid transport and metabolism]
- fadH (b3081): 2,4-dienoyl-CoA reductase [Energy production and conversion]
- uxaC (b3092): D-glucoronate/D-galacturonate isomerase [Carbohydrate transport and metabolism]
- kbaZ (b3132): tagatose-1,6-bisphosphate aldolase 1 subunit KbaZ [Carbohydrate transport and metabolism]
- agaV (b3133): N-acetyl-D-galactosamine specific PTS enzyme IIB component [Carbohydrate transport and metabolism]
- agaW (b3134): N-acetyl-D-galactosamine specific PTS truncated enzyme IIC component [Carbohydrate transport and metabolism]
- nanT (b3224): N-acetylneuraminate:H(+) symporter [Amino acid transport and metabolism]
- nanA (b3225): N-acetylneuraminate lyase [Coenzyme transport and metabolism]
- bax (b3570): putative glycoside hydrolase Bax [Function unknown]
- aldB (b3588): aldehyde dehydrogenase B [Energy production and conversion]
- mtlA (b3599): mannitol-specific PTS enzyme IICBA component [Carbohydrate transport and metabolism]
- mtlD (b3600): mannitol-1-phosphate 5-dehydrogenase [Carbohydrate transport and metabolism]
- mtlR (b3601): transcriptional repressor MtlR [Transcription]
- tnaA (b3708): tryptophanase [Amino acid transport and metabolism]
- tnaB (b3709): tryptophan:H(+) symporter TnaB [Amino acid transport and metabolism]
- rbsD (b3748): D-ribose pyranase [Carbohydrate transport and metabolism]
- cytR (b3934): DNA-binding transcriptional repressor CytR [Transcription]
- aphA (b4055): acid phosphatase/phosphotransferase [Function unknown]
- actP (b4067): acetate/glycolate:cation symporter [Inorganic ion transport and metabolism]
- yjcH (b4068): conserved inner membrane protein YjcH [Function unknown]
- acs (b4069): acetyl-CoA synthetase (AMP-forming) [Nucleotide transport and metabolism]
- rpiB (b4090): allose-6-phosphate isomerase/ribose-5-phosphate isomerase B [Carbohydrate transport and metabolism]
- dcuB (b4123): anaerobic C4-dicarboxylate transporter DcuB [Function unknown]
- ghoS (b4128): antitoxin of the GhoTS toxin-antitoxin system
- aspA (b4139): aspartate ammonia-lyase [Amino acid transport and metabolism]
- ytfJ (b4216): protein YtfJ [Function unknown]
- treB (b4240): trehalose-specific PTS enzyme IIBC component [Carbohydrate transport and metabolism]
- yjdP (b4487): protein YjdP

iModulon: Crp-1 iModulon
Regulator: Crp
Function: Miscellaneous functions
Category: Miscellaneous Metabolism
Overlap with the known regulon: precision 48%, recall 5%
